# layer 2 of VPrP cortex

Organism: Mus musculus
Source: Enrichr library Allen Brain Atlas
Set type: genes expressed above or below the brain average in a brain structure
Resource: http://www.brain-map.org/

Up-regulated or higher (301):
Mep1a, Zfyve28, Xrcc6, Serinc1, Cntn5, Rnf130, Cmpk1, Lrrc57, Rgs14, Mrps5, Ppm1l, Dnajb11, Nrg2, Tomm6, Spaca1, Snx18, Vmp1, Drd1, Mxd4, Ehf, Sh3rf1, Fbxo34, Gtf2ird1, Pcif1, Pnmt,
Pitpnm2, Kcnh5, Cxcl16, Frzb, Bbip1, Csrnp2, Hmgcr, Zfp830, Nagk, Nlk, Mn1, Klk5, Bcl7c, Ddx27, Nvl, Ust, Slc24a2, Zcchc8, Ndst4, St14, Sptlc1, Trps1, Fras1, Crh, Slc35a4,
Dkk2, LOC102723545, Pgbd1, Fbxl6, Lancl2, Saa1, Dkkl1, Polr2k, Nup43, Med31, E2f4, Nptx2, Igf2bp2, Vangl2, Rnpepl1, Mcrs1, Fgd2, Gtf2h3, C5ORF52, Pde7b, Mical1, Alkbh2, Pknox2, Cckbr, Bnc1,
Egln2, Dda1, Ppp1r2, Crhr2, Zfp410, Abca8b, Crtc2, Dhrs11, Gask1a, Npepl1, Rbck1, Zfp462, Ppp4r1, Smc1b, Kcnk2, Tafa2, Kcnk13, Pcsk9, Lonrf3, Sbsn, Mtf2, Robo2, Fem1a, Ern2, Il1rl2,
Arhgdia, Zbed3, Evi2b, Efna1, Slc9a9, C10ORF90, Cnga1, Tssk2, Galnt11, Shpk, Vps4a, Tfec, Snx8, Hs3st1, Ptpn6, Ikbkb, Rrad, Cdc42se2, Clip4, Nme4, Rarb, E2f3, Scube1, Cd28, Oxtr,
Nanos2, Anapc13, Nudt1, Ak8, Ffar2, Zfp366, Pid1, Atoh8, Lhfpl1, Pde4b, Nr0b1, Stim1, Phyhipl, Eipr1, Htr5a, Dab1, Papola, Kif18a, Podnl1, Pcgf1, Cenpt, Qtrt1, Zfp697, Cimap1d, Atp1a1,
Ilkap, Tnfrsf8, Npbwr1, Fam3c, Slc22a1, Ap2m1, Phyh, Prickle2, Ppp2ca, Tmem120b, Fis1, Epha6, Fbrs, Plxnd1, Txndc15, Papolg, Fam163b, Chn1, Crtac1, Chmp1b, Gipc1, Kng1, Ap1s3, Slc22a3, Eef1a2,
Arpp21, Septin5, Pdgfa, Col6a6, Elk3, Gadl1, Lime1, Itgav, UGT2B10, Plbd1, Zbtb48, Rps6kb1, Nsun5, Pnrc1, Ppp2r2c, Has2, Casp3, Negr1, Epha3, Zbtb34, Ints7, Klk9, Socs5, Nav1, Lipg,
Alkbh8, Dab2ip, Crispld2, Pttg1ip, Nab1, Rprm, Glb1l2, Mas1, Meig1, Lmo7, Pde6b, Trim39, Zhx1, Strc, Zfand5, Fbxo45, Egr4, Sf3a1, Smyd2, Slc2a10, Phf21b, Gpr88, Pex5, Rras2, Rasgef1c,
Dhx34, Nmt2, Epha10, Clec7a, Dnmbp, Cnga2, Fut2, Ppp1r3c, Slpi, Os9, Kctd11, Prkcq, Lingo2, Ascc2, Tacr1, Ypel5, Il12a, Abhd16a, Fyb2, Arid1b, Glod5, Selplg, Btbd3, Garin2, Stx1a,
Tmem35a, Disc1, Ttc22, Qsox2, C11ORF97, Riok3, Pdzrn3, Rcsd1, Scgb3a2, Tiam1, Fam110c, Sun2, Pgm2, Sox4, Gadd45g, Rsrc1, Ptn, Nrtn, Dock3, Otud6a, Tff3, Speg, Actr2, Fjx1, Runx3,
Siglecg, Grem2, Ppfibp1, Hip1, Usp16, Fndc7, Cant1, Tyrobp, Irag2, Gprin3, Ccne1, Commd10, Tmem39b, Top3b, Serp2, Cdhr1, Ilf2, Fbf1, Arhgef7, Erc2, Tmem143, Filip1, Tox3, Ckb, Dhrs3,
Rps6ka5

Down-regulated or lower (300):
A4galt, Acadl, Adam30, Adamtsl1, Adgrv1, Adipor2, Agbl1, Ahnak, Aicda, Ak4, Akap12, Aldoc, Ambn, Amigo2, Amy2b, Ankrd24, Ankrd29, Ankrd55, Anxa2, Anxa4, Anxa9, Arhgap12, Arhgef10l, Atp11a, Atp13a4,
Atp7a, Atp7b, Atp8b1, Bbx, Bcam, Bend6, C12ORF65, C16ORF13, C16ORF58, C1ORF228, C1ql2, C21ORF62, C2cd4a, C3ORF20, C4ORF36, Calb2, Camp, Casp9, Cat, Cbln4, Ccdc120, Ccdc18, Ccdc61, Ccl17, Cd151,
Cd300lg, Cd55, Cd63, Cd83, Cdhr4, Ces4a, Cfap65, Cfap70, Cldn17, Cldn4, Clec14a, Cmtm8, Cnih3, Col15a1, Col4a6, Cpxm1, Crebl2, Crygn, Crygs, Csf1, Gip, Ctif, Ctrc, Cxcl5, Cxxc4,
Cyb5d1, CYP4F2, Ddx31, Ddx55, Dennd1b, Dio1, Dlec1, Drc11, Dsg3, Dydc2, Eci1, Edil3, Emb, Endog, Ephb3, Ephb6, Fabp12, Fam149a, Fam163a, Fam174a, Fancc, Fbxl13, Fchsd2, Fuz, Fzd6,
Galm, Gfral, Gjb6, Gkap1, Glra1, Glra2, Glrx5, Gngt1, Gnrhr, Gp2, Gpc4, Gpc6, Gpld1, Gpr22, Grb10, Grk4, Gucy2c, Gulp1, Gys2, Hccs, Higd1a, Hjurp, Hopx, Hsf4, Hspa13,
Hyal4, Hycc2, Icmt, Ifnk, Igdcc4, Insl6, Iqsec1, Itga2, Itga3, Itga8, Itgb3bp, Itih3, Itpr3, Kcnj8, Kctd5, Kctd8, Klf7, Kndc1, Kntc1, Krtdap, Laptm4a, Lcn9, Lgals3bp, Lgi4, Lmf1,
LOC102723899, Lrrc3c, Lsamp, Mael, Manba, Ebf3, Mavs, Mc3r, Mcm8, Med21, Mettl15, Mkrn2, Msl1, Msto1, Mthfd1, Nags, Nbeal2, Ndufa1, Nkain4, Nova1, Nrbp1, Ntn4, Odad1, Odf4, Ogg1,
Or51e1, Or51s1, Or52d1, Orc3, Ostn, Pals1, Pals2, Pank2, Pappa2, Paqr8, Parva, Pcdha7, Pdcl3, Pex7, Phldb2, Pilra, Pkd2l1, Pkn3, Pla2g12a, Pla2g7, Plcb4, Plcd1, Pld5, Plg, Plin3,
Ppm1n, Prdx1, Prkra, Prlr, Prom2, Prr5l, Prrg4, Prss41, Psmd5, Ptgfr, Pus7l, Tns1, Rac3, Rbl2, Rdm1, Ret, Rimklb, Rassf4, Rnh1, Rps17, Rtkn2, Rttn, Rwdd2a, Samd10, Saxo6,
Scg3, Sema3d, Sema4g, Serpinb7, Serpinf1, Serpinh1, Sfxn5, Sgpp2, Slc16a1, Slc16a3, Slc18a2, Slc1a6, Slc1a7, Slc25a13, Slc25a15, Slc25a31, Slc25a34, Slc25a41, Slc4a9, Slc6a13, Smoc1, Sox13, Sp1, Sparc, Spast,
Spo11, Spopl, Spz1, Ssbp1, Steap2, Sun3, Svopl, Syt4, Syt8, Sytl3, Taf9b, Taok2, TAS2R13, TAZ, Tbkbp1, Me1, Tead1, Them4, Thsd4, Tie1, Tjp3, Tm9sf4, Tmem239, Tmem41a, Tnfsf13b,
Tpcn2, Tpra1, Trmu, Tsc22d3, Tsku, Tspan6, Tspan8, Ttc38, Ttc4, Txnip, Ube2j1, Ube2u, Vat1l, Vgll1, Vwf, Wnt2b, Wnt4, Zbtb49, Zfp608, Zkscan17, ZNF566, ZNF726, ZNF778, Znrf4, Zpbp
